# purine nucleotide catabolic process

Organism: Homo sapiens
Source: Gene Ontology annotations
Aspect: biological process
Evidence codes: IEA electronic annotation; IMP mutant phenotype; TAS traceable author statement

The chemical reactions and pathways resulting in the breakdown of a purine nucleotide, a compound consisting of nucleoside (a purine base linked to a deoxyribose or ribose sugar) esterified with a phosphate group at either the 3' or 5'-hydroxyl group of the sugar.

Genes annotated directly (3):
- NUDT15 (nudix hydrolase 15): involved in, IMP PMID:26878724
- DNPH1 (2'-deoxynucleoside 5'-phosphate N-hydrolase 1): involved in, TAS; IEA
- NT5C1B (5'-nucleotidase, cytosolic IB): involved in, TAS

Further genes annotated to more specific terms (74):
PDE4A ADA NT5C2 NT5C1A PNP PARP14 NNMT PDE9A PFKFB1 HINT1 GPI PDE7A PDE1A PGM1 PGAM2 SAMHD1 UCP2 XDH PDE7B NT5E GCK PDE2A GAPDH GAPDHS FOXK2
ENO4 NT5C BPGM ENO2 PDE8A PDE4D NUDT17 LDHA GDA HK2 PDE4B PGK1 PKM HK1 PGAM1 ALDOC HPRT1 NUDT16 PGK2 GNAT1 PFKL PKLR PDE10A HK3 NUDT12
ALDOB PFKFB4 PDE5A ENTPD1 TPI1 AMPD3 PDE4C ENTPD4 PFKP SARM1 ALDOA HKDC1 ENO3 NT5M NUDT18 PFKFB3 ADPGK ENO1 PDE8B FOXK1 PFKM NT5DC4 PGAM4 PFKFB2

Identifier: GO:0006195
Synonyms: purine nucleotide breakdown; purine nucleotide catabolism; purine nucleotide degradation
Parent terms: is a purine nucleotide metabolic process; is a nucleotide catabolic process; is a purine-containing compound catabolic process
Child terms with annotated genes: NADP+ catabolic process (2); purine ribonucleotide catabolic process (68); purine deoxyribonucleotide catabolic process (13); NAD+ catabolic process (5)
